thyroid gland hypoplasia
Rattus norvegicus, Rat Genome Database, Mammalian Phenotype annotations

decrease in the number of normal cells in normal arrangement in the thyroid gland, typically resulting in decreased size

Identifier: MP:0003499
Synonyms: hypoplastic thyroid gland; thyroid hypoplasia
Parent terms: is a small thyroid gland

Genes whose perturbation gives this phenotype (1):
- Tshr (thyroid stimulating hormone receptor): PMID:29507327
